# Zfp329

Organism: Mus musculus
Source: miEAA, miRTarBase mature

microRNAs (21):
- mmu-miR-101a-3p
- mmu-miR-101b-3p
- mmu-miR-1188-5p
- mmu-miR-1195
- mmu-miR-128-3p
- mmu-miR-129-5p
- mmu-miR-1949
- mmu-miR-27a-3p
- mmu-miR-27b-3p
- mmu-miR-290a-5p
- mmu-miR-292a-5p
- mmu-miR-3084-3p
- mmu-miR-3089-5p
- mmu-miR-3102-5p
- mmu-miR-3110-5p
- mmu-miR-3471
- mmu-miR-466d-5p
- mmu-miR-466i-5p
- mmu-miR-466k
- mmu-miR-466l-5p
- mmu-miR-5125
